ligase inhibitor activity
Rattus norvegicus, Gene Ontology annotations

Binds to and stops, prevents or reduces the activity of a ligase.

Identifier: GO:0055104
Parent terms: is a enzyme inhibitor activity; is a ligase regulator activity
Aspect: molecular function
Evidence codes: ISO sequence orthology

Genes annotated directly (1):
- Cdkn2a (cyclin-dependent kinase inhibitor 2A): enables, ISO
